# IVIC syndrome

Organism: Xenopus laevis
Source: Alliance of Genome Resources disease annotations
Evidence codes: IEA electronic annotation

A syndrome characterized by radial ray defect of variable severity, mixed congenital hearing loss, mild thrombocytopenia, and external ophthalmoplegia that has material basis in heterozygous mutation in the SALL4 gene on chromosome 20q13.2.

Associated genes (2):
- sall4.L (spalt-like transcription factor 4 L homeolog): implicated via orthology, IEA based on SALL4 (Hsa)
- sall4.S (spalt-like transcription factor 4 S homeolog): implicated via orthology, IEA based on SALL4 (Hsa)

Identifier: DOID:0111381
Synonyms: Instituto Venezolano de Investigaciones Cientificas syndrome; oculo-oto-radial syndrome; oculootoradial syndrome; OORS; radial ray defects, hearing impairment, external ophthalmoplegia, and thrombocytopenia
Parent terms: is a autosomal dominant disease; is a imperforate anus; is a thrombocytopenia; is a syndrome; is a ophthalmoplegia; is a Congenital Hand Deformities; is a Bilateral Hearing Loss
